# Non-ST Elevated Myocardial Infarction

Organism: Homo sapiens
Source: DisGeNET, all sources
Class: Disease or Syndrome

Score below 0.1, mostly text-mined (85):
SERPINA5, P2RY12, CRP, IL6, TNNI3, ACE, PLA2G15, ACSS2, ACCS, AVP, CAD, CD14, F3, IL6R, MMP9, ST2, AIDA, PCSK9, ENHO, AGT, APOA1, FASLG, ARSA, CD1A, CD28,
CTSD, CYP2C19, F2R, FABP3, FBLN1, FCGR3A, FCGR3B, FGFR3, FKBP5, FUS, GCG, GP1BA, GPT, CCN1, IL16, CXCL10, ITGA2B, ITGAM, LCN2, LDLR, LEPR, LGALS3, LPA, MB, MMP1,
MMP3, NDUFS3, NUCB2, PTX3, PZP, REN, RFC1, CCL4, SELP, SLC19A1, SULT1E1, SULT2A1, TBX1, TFF3, TFPI, TNF, TRI-AAT9-1, ZAP70, PLA2G7, GDF15, CCL4L2, HDAC9, RAPGEF5, FBLN5, GNLY,
FASTK, WDTC1, NECTIN3, PTPN22, HTRA2, CMAS, DRAM2, CCL4L1, MIR183, FBXW7-AS1

UMLS: C4255010
